Organism: Homo sapiens
Source: Enrichr library DisGeNET
Set type: genes associated with a disease
Resource: https://www.disgenet.org

Genes (14):
- LHX3 (LIM homeobox 3)
- GLI2 (GLI family zinc finger 2)
- POU1F1 (POU class 1 homeobox 1)
- SOX3 (SRY-box transcription factor 3)
- SIX6 (SIX homeobox 6)
- SOX2 (SRY-box transcription factor 2)
- PROP1 (PROP paired-like homeobox 1)
- HESX1 (HESX homeobox 1)
- FGFR1 (fibroblast growth factor receptor 1)
- LHX4 (LIM homeobox 4)
- PROKR2 (prokineticin receptor 2)
- ARNT2 (aryl hydrocarbon receptor nuclear translocator 2)
- OTX2 (orthodenticle homeobox 2)
- TBX3 (T-box transcription factor 3)

Gene set: Anterior pituitary hypoplasia
